Sepsis-Associated Encephalopathy
Rattus norvegicus, Rat Genome Database disease ontology annotations

Acute neurological dysfunction during severe SEPSIS in the absence of direct brain infection characterized by systemic inflammation and BLOOD BRAIN BARRIER perturbation.

Identifier: DOID:9007842
Synonyms: Sepsis Associated Delirium; Sepsis Associated Deliriums; Sepsis Associated Encephalopathies
Parent terms: is a brain disease
Evidence codes: IDA direct assay; IEP expression pattern; ISO sequence orthology

Genes annotated directly (8):
- Aif1 (allograft inflammatory factor 1): IEP PMID:31622656
- Aqp4 (aquaporin 4): IEP PMID:31622656
- Gfap (glial fibrillary acidic protein): IEP PMID:31622656
- Jak2 (Janus kinase 2): treatment, IDA PMID:23236988
- Nefh (neurofilament heavy chain): severity, ISO PMID:30677080
- Nefl (neurofilament light chain): disease progression, ISO PMID:30677080
- Ptgs2 (prostaglandin-endoperoxide synthase 2): IEP PMID:31622656
- Stat3 (signal transducer and activator of transcription 3): treatment, IDA PMID:23236988
